Organism: Mus musculus
Source: Alliance of Genome Resources disease annotations
Evidence codes: IEA electronic annotation

Associated genes (1):
- Pogz (pogo transposable element with ZNF domain): implicated via orthology, IEA based on POGZ (Hsa)

Disease: White-Sutton syndrome
An autosomal dominant intellectual developmental disorder that has material basis in an autosomal dominant mutation of the POGZ gene on chromosome 1q21.3.
Identifier: DOID:0070067
Synonyms: autosomal dominant mental retardation 37; intellectual disability-microcephaly-strabismus-behavioral abnormalities syndrome; MRD37; POGZ-RELATED CONDITION; POGZ-related disorders; WHSUS
Parent terms: is a autosomal dominant intellectual developmental disorder; is a syndrome; is a Craniofacial Abnormalities
